Disease: Paget disease of bone 3
Species: Rattus norvegicus
Database: Alliance of Genome Resources disease annotations
Description: A Paget's disease of bone that has material basis in heterozygous mutation in the SQSTM1 gene on chromosome 5q35.
Identifier: DOID:0081366
Synonyms: Paget's disease of bone 3; PDB3
Parent terms: is a autosomal dominant disease; is a Paget disease of bone
Evidence codes: IEA electronic annotation

Associated genes (1):
- Sqstm1 (sequestosome 1): implicated via orthology, IEA based on SQSTM1 (Hsa)
